appendage
Homo sapiens, Harmonizome dataset GeneRIF Biological Term Annotations

Set type: biological term
Association: gene-biological term associations from literature-supported statements describing functions of genes
Measurement: association by literature curation

Genes (16):
- AHCYL1 (adenosylhomocysteinase like 1)
- AP2B1 (adaptor related protein complex 2 subunit beta 1)
- AP2M1 (adaptor related protein complex 2 subunit mu 1)
- COPG1 (coat protein complex I subunit gamma 1)
- CRP (C-reactive protein)
- CYLD (CYLD lysine 63 deubiquitinase)
- DNM2 (dynamin 2)
- EDA (ectodysplasin A)
- F5 (coagulation factor V)
- FGFR2 (fibroblast growth factor receptor 2)
- GJA5 (gap junction protein alpha 5)
- KIT (KIT proto-oncogene, receptor tyrosine kinase)
- LOX (lysyl oxidase)
- PLK1 (polo like kinase 1)
- RAB11A (RAB11A, member RAS oncogene family)
- TGFB1 (transforming growth factor beta 1)
